# HIVEP2 (HIVEP zinc finger 2)

Organism: Homo sapiens
Source: ChEA3 tissue library, ovary
Content: genes co-expressed with the factor in samples of this tissue

Co-expressed genes (300):
UTRN, NSD1, ALMS1, MARF1, USP34, KMT2C, ASH1L, HIVEP1, RALGAPB, DSP, BICRAL, MXRA5, PRR14L, NIPBL, ZBED6, MACF1, AFDN, FOXO3, KMT2A, CHD7, USP54, SPEN, GOLGB1, KIAA1217, AHNAK,
DOCK9, PATJ, COL1A1, GTF2I, RPRD2, DENND11, STAG1, RNF152, SYNE2, RP11-277I20.2, EFCAB14, HELZ, COL1A2, SOS1, ZNF292, IGKJ5, BIRC6, CTNND1, FNDC3B, ADAR, RP11-317F20.2, TJP1, LAMTOR5P1, CLOCK, SLFN5,
NF1, ZNF704, BICD1, FNBP1L, LATS1, AC069213.4, RNF213, AFF1, BMPR2, ASXL2, VIM2P, RNF38, WDFY3, KIAA1671, KIDINS220, IGKJ4, HPS3, MAML2, MMP2, RNF150, SULF1, ETV6, LCOR, LPP, PBRM1,
TRBV23-1, PRRC2C, PDXDC1, BLTP1, KIF26B, PHC3, BEND7, KDM3B, ATP2B4, RNF11P2, MAP3K1, NEO1, UBE2H, VCPIP1, ZNF608, MYH10, ZBTB10, DMTF1, UBN2, COL6A3, UBR5, PTPN14, IGHJ2, ZNF217, CDC42EP4,
ELK4, PRKCI, USP9X, VPS13D, ARFGEF1, BPTF, IGKV3-20, ESR1, PLEKHG1, ATF7IP, IGHJ3, CACHD1, PUM1, BRD10, MED13, INO80D, CDC42BPA, LRRN2, CEP350, HIP1, AC233755.2, ZSCAN23, AP000769.1, IGKJ2, PARP14,
PRRX1, CTTNBP2NL, DNAJC13, FGD4, EPC2, CRYBG1, CD2AP, KCTD1, ZNF510, REST, USF3, NDUFS5P1, ARHGEF3, AKAP9, TAF1, RAPGEF5, CDH11, RC3H1, TULP4, SASH1, TTC28, IGF1, ARID2, GATAD2B, IGHV1OR16-1,
KLF12, NTAN1P3, HERC1, MRPL22P1, KIF13A, TNRC6B, ZC3H11A, PGBD4P1, PHIP, ZNF736, NYNRIN, MTND4P32, RBM12B, C3orf80, GTF2IP4, SP1, RP11-507K12.1, HOMER2, UBXN2B, ZNF776, CEP192, STAT3, KAT6A, CHD6, ATXN7,
NKD1, MYO5C, PRDM2, IGHJ4, COL12A1, PLXDC2, AC008074.5, TRBV7-8, TRBV7-4, DICER1, ICE1, SHPRH, IGHV1OR16-4, MBNL1, RP11-351I24.3, KDM7A, TRBV21-1, REV3L, MGA, TBL1XR1, RNF169, RP11-740N7.3, ZBTB20, SETX, MAST4,
SNRPCP11, PRKDC, BOD1L1, ZNF33A, TRBV26, GOLGA6L2, IGLJ3, TAB2, RAI2, GLIS3, ABCA1, CHD2, APCDD1, DOP1A, RP11-345F18.1, MUC16, KIF1B, NCOA2, RP11-1060J15.3, RP11-627K11.3, RIF1, TRBV27, ZMIZ1, ARHGEF2, KCTD12,
COL5A1, STON1, MYOM1, KMT2E, POU2F1, GXYLT2, RP11-356I18.1, PTP4A1P3, SKIL, BCL9, RP11-311B14.1, AC104058.1, BCOR, GOLPH3L, PCF11, TRBV7-5, KRTAP10-9, RP11-301M17.2, ZKSCAN8, AGO1, WNT7A, KRT33A, IFT172, ATP8B1, VPS13C,
PHF3, MKI67, AC002429.4, MTHFR, TENM4, GRB7, KRT126P, IGLC2, EIF4A1P11, PELI2, VMP1, OR51A9P, RP11-629O1.3, ITPRIPL2, BNIP3P22, RNF144B, PTGS1, OR52H2P, SORT1, PPFIBP1, DYRK2, CLASP1, TASOR, FCF1P5, KDM5A,
ERC1, UBR4, FZD1, MAP3K2, FCHSD2, DIDO1, TRBVB, RNF217, NOTCH2, ARHGEF12, STON2, TRH, BTBD7, TRBV22-1, IQGAP1, CHD9, KMT5B, ATM, AEBP1, TCF12, NUAK1, HMCN1, THBS2, DTX3L, IRF2BP2
